# resistance to chemicals: decreased (tin(2+))

Organism: Saccharomyces cerevisiae S288C
Source: Saccharomyces Genome Database phenotype annotations

Genes whose perturbation gives this phenotype (4):
- RAD52 (recombinase RAD52): null, classical genetics PMID:16691319
- RAD4 (Rad4p): null, classical genetics PMID:16691319
- RAD2 (ssDNA endodeoxyribonuclease RAD2): null, classical genetics PMID:16691319
- RAD6 (E2 ubiquitin-conjugating protein RAD6): null, classical genetics PMID:16691319

Parent terms: is a resistance to chemicals: decreased
